GO term: embryonic viscerocranium morphogenesis
Species: Gallus gallus
Database: Gene Ontology annotations
Description: The process in which the anatomical structures of the viscerocranium are generated and organized during the embryonic phase. The viscerocranium is the part of the skull comprising the facial bones.
Identifier: GO:0048703
Synonyms: embryonic pharyngeal skeleton morphogenesis
Parent terms: is a embryonic morphogenesis; part of embryonic cranial skeleton morphogenesis
Aspect: biological process
Evidence codes: IBA biological aspect of ancestor; IEA electronic annotation; IMP mutant phenotype; ISS sequence or structural similarity

Genes annotated directly (5):
- LHX1 (LIM homeobox 1): involved in, IEA; ISS
- MTHFD1L (methylenetetrahydrofolate dehydrogenase (NADP+ dependent) 1 like): involved in, IEA
- NIPBL (NIPBL cohesin loading factor): involved in, IBA
- NIPBLZ (NIPBL cohesin loading factor Z): involved in, IBA
- WNT11 (Wnt family member 11): involved in, IMP (occurs in maxillary process mesenchyme) PMID:25008326
